Organism: Homo sapiens
Source: CellMarker 2.0
Tissue: Bronchial vessel
Condition: normal

Marker genes (4):
- CD3E (CD3 epsilon subunit of T-cell receptor complex): experiment (PMID 33208946)
- GZMB (granzyme B): experiment (PMID 33208946)
- CD8A (CD8 subunit alpha): reported as CD8; experiment (PMID 33208946)
- GZMH (granzyme H): experiment (PMID 33208946)

Cell type: Naive CD8+ T cell, Bronchial vessel
Papers: A molecular cell atlas of the human lung from single-cell RNA sequencing. Nature 2020 (PMID 33208946)
